Organism: Homo sapiens
Source: miEAA, NPInter mature

microRNAs (69):
hsa-miR-100-3p hsa-miR-105-3p hsa-miR-106b-3p hsa-miR-1208 hsa-miR-125a-3p hsa-miR-125b-1-3p hsa-miR-1298-5p hsa-miR-1305 hsa-miR-1324 hsa-miR-133a-3p hsa-miR-133b hsa-miR-135b-3p hsa-miR-138-2-3p hsa-miR-147b-3p hsa-miR-150-3p hsa-miR-1827 hsa-miR-203a-3p hsa-miR-205-3p hsa-miR-208a-3p hsa-miR-208b-3p hsa-miR-210-3p hsa-miR-214-3p hsa-miR-22-3p hsa-miR-298 hsa-miR-3065-3p
hsa-miR-3120-3p hsa-miR-3127-5p hsa-miR-3130-3p hsa-miR-3161 hsa-miR-3190-5p hsa-miR-3194-5p hsa-miR-3202 hsa-miR-323a-3p hsa-miR-328-3p hsa-miR-330-3p hsa-miR-331-3p hsa-miR-335-3p hsa-miR-33a-3p hsa-miR-370-3p hsa-miR-409-3p hsa-miR-4285 hsa-miR-4288 hsa-miR-4307 hsa-miR-508-3p hsa-miR-510-5p hsa-miR-512-3p hsa-miR-532-3p hsa-miR-545-3p hsa-miR-548c-3p hsa-miR-548p
hsa-miR-552-3p hsa-miR-570-3p hsa-miR-603 hsa-miR-606 hsa-miR-607 hsa-miR-615-3p hsa-miR-628-3p hsa-miR-632 hsa-miR-650 hsa-miR-662 hsa-miR-664a-3p hsa-miR-668-3p hsa-miR-671-3p hsa-miR-675-3p hsa-miR-877-3p hsa-miR-890 hsa-miR-892b hsa-miR-93-3p hsa-miR-934

microRNA set: TOMM6
